microRNA set: Tal1
Species: Mus musculus
Database: miEAA, miRTarBase mature

microRNAs (2):
- mmu-miR-126a-3p
- mmu-miR-126a-5p
